Organism: Homo sapiens
Source: Harmonizome dataset NURSA Protein Complexes
Set type: protein complex
Association: protein-protein complex associations by identification of protein in complex recovered using IP-MS
Measurement: protein complex by immuno-precipitation followed by mass spectrometry

Genes (181):
AAK1 ACLY ACTG1 ACTN4 ADD3 AKAP12 AKT1S1 ALDOA ANXA1 ANXA2 ARAF ATP6V1A ATXN1L CAD CALM2 CAPG CCAR2 CDC27 CDK3 CHMP5 CKB CNOT12 CPS1 CRYBG1 CUL5
CYP24A1 DEPDC5 DYNC1H1 EEF1A1 EEF2 EIF2B4 EIF2B5 EIF4B EIF4G1 ENO1 ENO2 EPRS1 FAM114A1 FASN FLNC GAPDH GARS1 GCN1 GEMIN4 GFAP GFPT1 GSN H2BC21 HINT1 HK2
HNRNPA1 HNRNPA2B1 HNRNPM HNRNPU HSP90AA1 HSP90AB1 HSP90B1 HSPA1B HSPA1L HSPA2 HSPA4 HSPA4L HSPA5 HSPA6 HSPA8 HSPA9 HSPB1 IQGAP1 KARS1 KATNAL2 KIF5B KIF5C KPNA2 KPNB1 LDHA
LRRC47 LRRFIP1 LSM1 LSM2 LSM3 LSM6 LSM8 MAGED2 MAPKAP1 MARS1 MATR3 MCM7 MDH1 MRPL12 MRPL28 MTAP MTHFD1 MTOR MYH9 MYL12A MYL12B MYO9B NACA NCBP1 NME2
NPEPPS NPM1 NUDT5 NUP214 PATL1 PCMT1 PCMTD1 PCNA PDCD5 PDE3A PDE4DIP PDXDC1 PDXK PEX1 PFKL PFKP PFN1 PGK1 PKM POP1 POP7 PPAT PPIA PRCC PRDX1
PRPF3 PRPF31 PRPF4 PRR5 PSMA5 PSMC1 PSMD2 PSMD7 PUS7 RAB11FIP1 RABEP2 RANBP3 RICTOR RPL7 RPL8 RPLP0 RPLP2 RPP25 RPS17 RPS3A RRM1 SAMHD1 SART3 SEC16A SET
SFR1 SORBS1 SORBS3 SQSTM1 TAGLN2 TAGLN3 TBC1D1 TBC1D5 TCP1 TKT TLN1 TPD52L2 TPI1 TPM2 TPM3 TRIM28 TRIM29 TTC27 TUBA1C TUBB TUBB2B TUBB3 TUBB4B TUBB6 UBA1
USP5 VCP WDTC1 WRNIP1 XRCC6 YWHAG

Gene list: a-Mip1 ()
